# apoptosis: decreased (anacardic acid)

Organism: Saccharomyces cerevisiae S288C
Source: Saccharomyces Genome Database phenotype annotations

Genes whose perturbation gives this phenotype (1):
- AIF1 (Aif1p): null, classical genetics, reduction in anacardic acid-induced apoptosis after 6 hours, based on increased survival and decreas PMID:28012059

Parent terms: is a apoptosis: decreased
